Organism: Homo sapiens
Source: Enrichr library BioPlex 2017
Set type: proteins that physically interact with the named protein or belong to its complex
Resource: http://bioplex.hms.harvard.edu/

Genes (11):
AHR BCAT1 C1QTNF2 CIAO3 DCAF15 FOXR2 HIF1A HSPA8 NPAS1 SHMT1 SLX1A

Gene set: ARNT
